primary autosomal recessive microcephaly 6
Xenopus tropicalis, Alliance of Genome Resources disease annotations

A primary autosomal recessive microcephaly that has material basis in homozygous or compound heterozygous mutation in the CENPJ gene on chromosome 13q12.

Identifier: DOID:0070290
Synonyms: MCPH6
Parent terms: is a autosomal recessive primary microcephaly
Evidence codes: IEA electronic annotation

Associated genes (1):
- tcp10l2 (t-complex 10 like 2): implicated via orthology, IEA based on CPAP (Hsa), Sas-4 (Dme)
